Organism: Homo sapiens
Source: MSigDB 2026.2.Hs, Human Phenotype Ontology

Members (18):
- FGF10 (fibroblast growth factor 10)
- UBR1 (ubiquitin protein ligase E3 component n-recognin 1)
- LIPN (lipase family member N)
- SDR9C7 (short chain dehydrogenase/reductase family 9C member 7)
- FOXL2 (forkhead box L2)
- NIPAL4 (NIPA like domain containing 4)
- GLI2 (GLI family zinc finger 2)
- TGM1 (transglutaminase 1)
- SULT2B1 (sulfotransferase family 2B member 1)
- PPP2R3C (protein phosphatase 2 regulatory subunit B''gamma)
- ALOX12B (arachidonate 12-lipoxygenase, 12R type)
- ALOXE3 (arachidonate epidermal lipoxygenase 3)
- FGFR3 (fibroblast growth factor receptor 3)
- FGFR2 (fibroblast growth factor receptor 2)
- CYP4F22 (cytochrome P450 family 4 subfamily F member 22)
- ASPRV1 (aspartic peptidase retroviral like 1)
- ABCA12 (ATP binding cassette subfamily A member 12)
- TP63 (tumor protein p63)

Set: HP_ABNORMAL_LACRIMAL_PUNCTUM_MORPHOLOGY
Abnormal lacrimal punctum morphology. An abnormality of the lacrimal punctum, an opening on the eyelid close to the medial canthus that drains tears from the conjunctival sac into the lacrimal duct in the same eyelid. [https://orcid.org/0000-0002-0736-9199]
Exact source: HP:0011479
